cerebellum molecular layer
Mus musculus, Alliance of Genome Resources curated wild-type expression

Identifier: EMAPA:35221
Parent terms: is a cerebellum layer; part of cerebellar cortex
Aspect: anatomical structure

Genes expressed here (267):
- Pvalb: (TS28, immunohistochemistry) PMID:26063905; (TS28, immunohistochemistry) PMID:28912684; 2 more
- Pou2f2: (TS28, RNA in situ) PMID:1550677
- Tnk2: (TS28, RNA in situ) PMID:16750431; (TS28, immunohistochemistry) PMID:16052498
- Grin2d: (TS28, RNA in situ) PMID:18603407; (TS28, RNA in situ) PMID:7518474; 1 more
- Uchl1: (TS28, knock-in reporter)
- Ism1: (TS28, immunohistochemistry) PMID:24675886
- Bcat1: (TS27, RNA in situ) PMID:17150414
- Prkar2b: (TS28, RNA in situ) PMID:2619996
- Gaa: (TS28, RNA in situ) PMID:10233847
- Slc6a9: (TS28, knock-in reporter)
- Prkacb: (TS28, RNA in situ) PMID:2619996
- Anxa7: (TS28, immunohistochemistry) PMID:15819996
- Ca8 (carbonic anhydrase 8): (TS28, immunohistochemistry) PMID:12531530
- Efnb2 (ephrin B2): (TS27, immunohistochemistry) PMID:10495276
- Plk1: (TS28, immunohistochemistry) PMID:36067731
- Gnaq (guanine nucleotide binding protein, alpha q polypeptide): (TS28, immunohistochemistry) PMID:11685543
- Lrrk2: (TS28, RNA in situ) PMID:23675505
- Sema6c: (TS28, knock-in reporter)
- Grm3: (TS28, knock-in reporter)
- Epha4 (Eph receptor A4): (TS27, immunohistochemistry) PMID:10495276
- Ppm1f: (TS28, knock-in reporter)
- Fzd1: (TS28, knock-in reporter)
- Ca11: (TS28, immunohistochemistry) PMID:12531530
- Prkcd (protein kinase C, delta): (TS28, RNA in situ) PMID:1477958
- Hdac2: (TS28, immunohistochemistry) PMID:18651664
- Dgkd: (TS28, RNA in situ) PMID:17357084
- Elmo1: (TS28, RNA in situ) PMID:31521773
- Kcnh6: (TS28, RNA in situ) PMID:14643686
- Scg5: (TS28, RNA in situ) PMID:7824189
- Cadps (Ca2+-dependent secretion activator): (TS28, immunohistochemistry) PMID:16506193
- Prox1 (prospero homeobox 1): (TS28, knock-in reporter) PMID:17117441; (TS28, immunohistochemistry) PMID:17117441
- Kcnip3: (TS28, RNA in situ) PMID:16112838
- Cited1 (Cbp/p300-interacting transactivator with Glu/Asp-rich carboxy-terminal domain 1): (TS27, RNA in situ) PMID:17047318
- Hs3st4: (TS28, RNA in situ) PMID:15944372
- Grm7 (glutamate receptor, metabotropic 7): (TS28, knock-in reporter)
- Ndel1: (TS28, immunohistochemistry) PMID:11163260
- Plat: (TS27, RNA in situ) PMID:8801257; (TS28, RNA in situ) PMID:8801257; 1 more
- Hapln4: (TS28, RNA in situ) PMID:14550776
- Mycbp2: (TS27, RNA in situ) PMID:12036515
- Mapk10 (mitogen-activated protein kinase 10): (TS28, immunohistochemistry) PMID:8717339
- Kit: (TS28, RNA in situ) PMID:1811937
- Adgrb2 (adhesion G protein-coupled receptor B2): (TS28, knock-in reporter)
- Ppfia2: (TS28, immunohistochemistry) PMID:21618221
- Neo1: (TS28, immunohistochemistry) PMID:23457482
- Slc29a4 (solute carrier family 29 (nucleoside transporters), member 4): (TS28, immunohistochemistry) PMID:17408864; (TS28, RNA in situ) PMID:17408864
- Gpr155: (TS28, RNA in situ) PMID:20537985
- 4933409K07Rik: (TS28, RNA in situ) PMID:16901643
- Ap3b2: (TS28, immunohistochemistry) PMID:7671305
- Arf3: (TS28, immunohistochemistry) PMID:38227057
- Rbfox3: (TS28, immunohistochemistry) PMID:8801257; (TS28, immunohistochemistry) PMID:26063905; 1 more
- Gnaz: (TS28, immunohistochemistry) PMID:11685543
- Cadps2: (TS28, RNA in situ) PMID:17428348; (TS28, immunohistochemistry) PMID:14715936; 1 more
- Sv2a: (TS27, immunohistochemistry) PMID:23937191; (TS28, immunohistochemistry) PMID:23937191
- Snap25: (TS28, immunohistochemistry) PMID:16506193
- Inka2: (TS28, RNA in situ) PMID:26292052
- Inpp5a: (TS28, immunohistochemistry) PMID:26051944
- Kcnq2: (TS28, RNA in situ) PMID:9666519
- Pi4k2a: (TS28, knock-in reporter) PMID:19581584
- Crybb2: (TS28, immunohistochemistry) PMID:18385073
- Ptpro: (TS28, knock-in reporter)
- Slc17a6: (TS28, immunohistochemistry) PMID:20006658
- Slc9a6: (TS28, knock-in reporter)
- Uqcrq: (TS28, RNA in situ) PMID:16901643
- Vamp1: (TS28, immunohistochemistry) PMID:16506193
- Coro1c: (TS27, immunohistochemistry) PMID:15813925; (TS28, immunohistochemistry) PMID:15813925
- Pmm1: (TS28, immunohistochemistry) PMID:16115222
- Plppr5: (TS28, immunohistochemistry) PMID:35496908
- Tubb3: (TS28, immunohistochemistry) PMID:15862624; (TS28, immunohistochemistry) PMID:17033939
- Vamp3: (TS28, immunohistochemistry) PMID:16506193
- Tenm2: (TS28, RNA in situ) PMID:12915301; (TS28, immunohistochemistry) PMID:12915301
- Slc1a2: (TS28, RNA in situ) PMID:8601800
- Capn5: (TS28, knock-in reporter)
- Tmem50b: (TS28, immunohistochemistry) PMID:18541381; (TS28, RNA in situ) PMID:18541381
- Phc2: (TS27, RNA in situ) PMID:15580621; (TS28, RNA in situ) PMID:15580621
- Cspg4: (TS28, immunohistochemistry) PMID:11329183
- Prkar1b: (TS28, RNA in situ) PMID:2619996
- Cbln1: (TS28, immunohistochemistry) PMID:36395107
- Tuba8 (tubulin, alpha 8): (TS28, RNA in situ) PMID:19896110
- Dpysl2: (TS28, immunohistochemistry) PMID:19652227
- Dag1: (TS28, immunohistochemistry) PMID:12670716
- Nkx1-2: (TS28, RNA in situ) PMID:10681422
- Pmm2: (TS28, immunohistochemistry) PMID:16115222
- Atp8a1: (TS28, knock-in reporter)
- Pax6: (TS28, immunohistochemistry) PMID:28768156
- Fabp7: (TS28, immunohistochemistry) PMID:8161459
- Adipor2: (TS28, knock-in reporter)
- Podxl: (TS28, RNA in situ) PMID:15661640
- Fzd10: (TS28, knock-in reporter)
- Cln5: (TS28, RNA in situ) PMID:25303899
- Astn2: (TS28, RNA in situ) PMID:20573900
- Aass: (TS28, RNA in situ) PMID:11163791
- Ppm1g: (TS28, knock-in reporter)
- Nefl: (TS27, RNA in situ) PMID:7720210
- Calb1: (TS28, immunohistochemistry) PMID:28768156; (TS28, immunohistochemistry) PMID:16687575; 2 more
- Gpr3: (TS28, knock-in reporter)
- Casp12: (TS28, knock-in reporter)
- Gnao1: (TS28, immunohistochemistry) PMID:18729205; (TS28, immunohistochemistry) PMID:11685543; 1 more
- Mmp16: (TS28, knock-in reporter)
- Gabbr1 (gamma-aminobutyric acid type B receptor subunit 1): (TS28, knock-in reporter)
- Ncs1 (neuronal calcium sensor 1): (TS28, RNA in situ) PMID:9030700
- Penk: (TS28, RNA in situ) PMID:18603407
- Rora: (TS28, RNA in situ) PMID:9220474; (TS28, RNA in situ) PMID:14966198; 1 more
- Adgre5: (TS28, knock-in reporter)
- Pafah1b1: (TS28, RNA in situ) PMID:22522921
- Tpp1: (TS28, RNA in situ) PMID:25303899; (TS28, knock-in reporter)
- Pafah1b2: (TS28, RNA in situ) PMID:22522921
- Gabra4: (TS28, knock-in reporter)
- Megf10: (TS28, RNA in situ) PMID:17643423; (TS28, western) PMID:17643423
- Capn7: (TS28, knock-in reporter)
- Ppt1: (TS28, immunohistochemistry) PMID:10611498
- Pde1b: (TS28, knock-in reporter)
- Grin1: (TS28, RNA in situ) PMID:7518474; (TS28, RNA in situ) PMID:18603407; 1 more
- Tmod1 (tropomodulin 1): (TS28, immunohistochemistry) PMID:12799133
- Lrrc14: (TS28, RNA in situ) PMID:19720120
- Slc1a3: (TS28, immunohistochemistry) PMID:9364068; (TS28, RNA in situ) PMID:8601800
- Celsr2 (cadherin, EGF LAG seven-pass G-type receptor 2): (TS28, knock-in reporter)
- Racgap1: (TS28, knock-in reporter) PMID:11287179
- Arf2: (TS28, immunohistochemistry) PMID:38227057
- Slc40a1: (TS28, knock-in reporter)
- Disc1: (TS28, immunohistochemistry) PMID:15381924
- Tenm4: (TS28, immunohistochemistry) PMID:12915301; (TS28, RNA in situ) PMID:12915301
- Kcnj6: (TS28, immunohistochemistry) PMID:23261870; (TS27, immunohistochemistry) PMID:23261870
- Atxn3: (TS28, immunohistochemistry) PMID:15233999
- Lmbr1l: (TS28, knock-in reporter)
- Cdh22: (TS28, RNA in situ) PMID:20723620
- Pick1: (TS28, immunohistochemistry) PMID:18032668
- Ppfia4: (TS28, immunohistochemistry) PMID:21618221
- Spire1: (TS28, RNA in situ) PMID:15053972
- Lats2 (large tumor suppressor 2): (TS28, knock-in reporter)
- Kirrel3: (TS27, RNA in situ) PMID:15908127; (TS28, RNA in situ) PMID:15908127
- Prkag2: (TS28, immunohistochemistry) PMID:10098881
- Grm1: (TS28, knock-in reporter)
- Epha7: (TS27, immunohistochemistry) PMID:10495276
- Ndst1: (TS28, RNA in situ) PMID:15944372
- Tfap2a: (TS28, immunohistochemistry) PMID:28912684
- Syn1: (TS28, immunohistochemistry) PMID:21618221
- Cep164: (TS27, knock-in reporter) PMID:31990917; (TS28, knock-in reporter) PMID:31990917
- Cln3: (TS28, RNA in situ) PMID:25303899
- Gpr19: (TS28, knock-in reporter)
- Sema5a (sema domain, seven thrombospondin repeats (type 1 and type 1-like), transmembrane domain (TM) and short cytoplasmic domain, (semaphorin) 5A): (TS28, knock-in reporter)
- Rnf7: (TS28, knock-in reporter) PMID:30269386
- Sirt2: (TS28, immunohistochemistry) PMID:21791548
- Adamts5: (TS28, knock-in reporter)
- Kif3c: (TS28, RNA in situ) PMID:11331403
- Tgfbr1: (TS28, knock-in reporter)
- Cd47: (TS28, immunohistochemistry) PMID:25288019
- Grk5: (TS28, knock-in reporter)
- Mtmr2: (TS28, knock-in reporter)
- Cacna1c: (TS28, knock-in reporter)
- Nme1: (TS28, RNA in situ) PMID:17033939
- Esrra: (TS28, knock-in reporter)
- Tenm1: (TS28, immunohistochemistry) PMID:12915301
- Fmn2: (TS28, RNA in situ) PMID:10781961
- Tfap2b: (TS28, immunohistochemistry) PMID:28912684
- Skil: (TS28, RNA in situ) PMID:8834472
- B3galt2: (TS28, knock-in reporter)
- Pdgfa: (TS28, RNA in situ) PMID:1986867
- Crbn (cereblon): (TS28, immunohistochemistry) PMID:20131966
- Prrt2: (TS28, immunohistochemistry) PMID:32891704
- Msi2: (TS28, immunohistochemistry) PMID:11588182
- Gnai2: (TS28, immunohistochemistry) PMID:11685543
- Cadm3: (TS28, immunohistochemistry) PMID:15893517
- Dscam: (TS28, RNA in situ) PMID:11237714
- Esrrg (estrogen-related receptor gamma): (TS28, knock-in reporter)
- Efnb1 (ephrin B1): (TS27, immunohistochemistry) PMID:10495276
- Arhgef9: (TS28, RNA in situ) PMID:11168555
- Ccne1: (TS28, RNA in situ) PMID:20863901
- Sh3gl2: (TS28, RNA in situ) PMID:10816441
- Slc17a7: (TS28, immunohistochemistry) PMID:20006658; (TS28, immunohistochemistry) PMID:32891704
- Sptan1 (spectrin alpha, non-erythrocytic 1): (TS28, immunohistochemistry) PMID:33107105
- Cntn2: (TS28, immunohistochemistry) PMID:8089271
- Elmo2: (TS28, RNA in situ) PMID:31521773
- Gad1 (glutamate decarboxylase 1): (TS28, knock-in reporter) PMID:23261870; (TS28, knock-in reporter) PMID:22578469; 2 more
- Jph4 (junctophilin 4): (TS28, RNA in situ) PMID:14559359
- Hs6st1: (TS28, RNA in situ) PMID:15944372
- Prkcb: (TS28, immunohistochemistry) PMID:16414032
- Tenm3: (TS28, RNA in situ) PMID:12915301; (TS28, immunohistochemistry) PMID:12915301
- Prkar1a: (TS28, RNA in situ) PMID:2619996
- Ppfia1: (TS28, immunohistochemistry) PMID:21618221
- Mapkapk2: (TS28, knock-in reporter)
- Llgl1 (LLGL1 scribble cell polarity complex component): (TS28, immunohistochemistry) PMID:25050931
- Ica1: (TS28, immunohistochemistry) PMID:18032668
- Psd2: (TS28, immunohistochemistry) PMID:15836626
- Prkn: (TS28, immunohistochemistry) PMID:11675120
- Sh3gl3: (TS28, RNA in situ) PMID:10816441
- Ndrg2: (TS28, RNA in situ) PMID:15618518
- Grik5: (TS28, knock-in reporter)
- Als2: (TS28, immunohistochemistry) PMID:15686953
- Arf1: (TS28, immunohistochemistry) PMID:38227057
- Kcnh7: (TS28, RNA in situ) PMID:14643686
- Mir344c: (TS27, RNA in situ) PMID:27034842
- Wac: (TS28, immunohistochemistry) PMID:37402055
- Ptch2: (TS28, knock-in reporter)
- Caln1 (calneuron 1): (TS28, RNA in situ) PMID:11286509
- Ca10: (TS28, immunohistochemistry) PMID:12531530
- Gfap: (TS28, immunohistochemistry) PMID:8801257; (TS28, immunohistochemistry) PMID:25050931; 1 more
- Ppard: (TS28, knock-in reporter)
- Fgf6: (TS28, RNA in situ) PMID:19544582
- Cdkn1b: (TS28, immunohistochemistry) PMID:25288019
- Calu: (TS28, immunohistochemistry) PMID:22178608
- Pogz: (TS28, immunohistochemistry) PMID:31430754
- Axl: (TS28, knock-in reporter)
- Nav1: (TS28, RNA in situ) PMID:15797708
- Lsamp: (TS28, RNA in situ) PMID:9221918; (TS28, knock-in reporter) PMID:24633737
- Rere: (TS28, immunohistochemistry) PMID:24466353
- Cadm1: (TS28, immunohistochemistry) PMID:15862624; (TS27, immunohistochemistry) PMID:15862624
- Vamp2 (vesicle-associated membrane protein 2): (TS28, immunohistochemistry) PMID:16506193
- Trmt1l (tRNA methyltransferase 1 like): (TS28, knock-in reporter) PMID:17198746
- Hs3st2: (TS28, RNA in situ) PMID:15944372
- Chd5: (TS28, immunohistochemistry) PMID:24120991
- Syk: (TS28, immunohistochemistry) PMID:28768156
- Npc1: (TS28, RNA in situ) PMID:10936208
- Ptprk: (TS28, RNA in situ) PMID:9510027
- Manf (mesencephalic astrocyte-derived neurotrophic factor): (TS28, immunohistochemistry) PMID:18718866
- Rgmb: (TS28, immunohistochemistry) PMID:23457482
- Slc17a5: (TS28, immunohistochemistry) PMID:16023578
- Adam11: (TS28, RNA in situ) PMID:12088751
- Mef2d: (TS28, RNA in situ) PMID:8614558
- Rgma: (TS28, immunohistochemistry) PMID:23457482
- Ptprd: (TS28, immunohistochemistry) PMID:27026654
- Ndp: (TS28, knock-in reporter) PMID:21055480
- Ppfia3: (TS28, immunohistochemistry) PMID:21618221
- Kmt5b: (TS28, RNA in situ) PMID:36897941
- Septin1: (TS28, immunohistochemistry) PMID:32146512
- Pcdhb22: (TS28, immunohistochemistry) PMID:18279309
- Bcar1: (TS28, immunohistochemistry) PMID:16687575
- Epha5: (TS27, immunohistochemistry) PMID:10495276
- Vamp4: (TS28, immunohistochemistry) PMID:16506193
- Barhl1: (TS28, knock-in reporter) PMID:15044550
- Nos1: (TS28, immunohistochemistry) PMID:23940011
- Rgs4: (TS28, knock-in reporter)
- Gprin1: (TS28, immunohistochemistry) PMID:18729205
- Lpar1: (TS28, immunohistochemistry) PMID:30847983; (TS28, RNA in situ) PMID:9717712
- Jph3: (TS28, RNA in situ) PMID:14559359
- Efnb3: (TS27, immunohistochemistry) PMID:10495276
- Srrm4: (TS28, RNA in situ) PMID:30995482
- Hs3st1: (TS28, RNA in situ) PMID:15944372
- Cul5 (cullin 5): (TS28, knock-in reporter) PMID:30269386
- Chst3: (TS28, knock-in reporter)
- Zbtb20: (TS28, immunohistochemistry) PMID:11744704
- Prkaca: (TS28, RNA in situ) PMID:2619996
- Slitrk5: (TS28, RNA in situ) PMID:19924824
- Acp2: (TS28, RNA in situ) PMID:1506664; (TS28, immunohistochemistry) PMID:23780826
- Prkaa2: (TS28, immunohistochemistry) PMID:10098881
- Cplx2: (TS28, immunohistochemistry) PMID:7635198
- Adk: (TS28, immunohistochemistry) PMID:33863781; (TS27, immunohistochemistry) PMID:33863781
- Sh3gl1: (TS28, RNA in situ) PMID:10816441
- Syp: (TS27, immunohistochemistry) PMID:17134779
- Homer2: (TS28, RNA in situ) PMID:10493740; (TS28, RNA in situ) PMID:18603407; 1 more
- Efhc1: (TS28, immunohistochemistry) PMID:20015616
- Pcdhb16 (protocadherin beta 16): (TS28, immunohistochemistry) PMID:18279309
- Slc7a8: (TS28, knock-in reporter)
- Gsk3b (glycogen synthase kinase 3 beta): (TS28, knock-in reporter)
- Nwd1: (TS28, immunohistochemistry) PMID:30004576
- Gng3: (TS28, immunohistochemistry) PMID:11685543
- Prkar2a: (TS28, RNA in situ) PMID:2619996
- B3galt5: (TS28, knock-in reporter)
- Grin2b: (TS28, RNA in situ) PMID:7518474; (TS27, RNA in situ) PMID:7518474
- Hspb8 (heat shock protein family B (small) member 8): (TS28, RNA in situ) PMID:22213583
- Mtss2: (TS28, immunohistochemistry) PMID:18413296; (TS28, RNA in situ) PMID:18413296
- Prune1 (prune exopolyphosphatase): (TS28, immunohistochemistry) PMID:17033939; (TS28, RNA in situ) PMID:17033939
- Ppp1r16b: (TS28, RNA in situ) PMID:12638124
- Srrm3: (TS28, RNA in situ) PMID:30995482
- Pcna: (TS28, immunohistochemistry) PMID:26063905
- Kcnh2: (TS28, RNA in situ) PMID:14643686
- Mef2a: (TS28, immunohistochemistry) PMID:9013788
- En2: (TS28, RNA in situ) PMID:2454212
